Organism: Homo sapiens
Source: Rat Genome Database disease ontology annotations
Evidence codes: IAGP association of genotype and phenotype

Genes annotated directly (3):
- COG6 (component of oligomeric golgi complex 6): IAGP from ClinVar PMID:25741868
- KAT6A (lysine acetyltransferase 6A): IAGP from ClinVar; IAGP from OMIM; IAGP from ClinVar PMID:17374998; 8 more
- OSM (oncostatin M): IAGP from ClinVar PMID:25741868

Disease: Arboleda-Tham syndrome
An autosomal dominant intellectual developmental disorder that has material basis in an autosomal dominant mutation of the KAT6A gene on chromosome 8p11.21.
Identifier: DOID:0070062
Synonyms: ARTHS; autosomal dominant intellectual disability-craniofacial anomalies-cardiac defects syndrome; autosomal dominant mental retardation 32; autosomal dominant non-syndromic intellectual disability 32; KAT6A-RELATED CONDITION; KAT6A-RELATED DISORDERS
Parent terms: is a autosomal dominant intellectual developmental disorder; is a microcephaly; is a syndrome; is a Multiple Abnormalities; is a Developmental Disabilities
